Organism: Homo sapiens
Source: Harmonizome dataset GeneSigDB Published Gene Signatures
Set type: PubMedID
Association: gene-PubMedID associations by PubMedID of publication reporting gene signature
Measurement: association by data aggregation

Genes (79):
PSMD6, COPS5, EIF2S2, SMARCA4, SEC14L1, SLCO2A1, GOT2, RAC1, PGC, ITPK1, IP6K1, BAD, CD72, HLA-DMA, FKBP2, IL2RG, STAT2, SRSF4, P2RY1, BECN1, ALDH4A1, TCOF1, SET, METAP1, KRR1,
NR2C1, KLHDC10, COL14A1, EFNB1, MAP4, PEX19, TARBP2, SF3B3, NUCB1, EXOSC9, GARS1, PWP2, IFNGR1, CAPN2, RAB8A, PMP22, ATP6V1A, MEIS3P2, IQGAP1, PIGH, ALCAM, SRP9, AGTR1, ANP32A, RNPS1,
SNRPB2, ACVRL1, LBR, TEAD4, CXCL12, PLCB2, FBLN2, RHOC, TMEM97, MLH1, PTEN, CREB1, DSTN, PON2, DHODH, FH, SARS1, IRF1, TM9SF4, GYPC, LRPPRC, DOCK2, NCKAP1L, ALDH5A1, NUP88,
PSMC1, TOMM20, PWP1, POLB

Set: 15284076-TableE3
Study: PMID:15284076
Link: http://genesigdb.org/genesigdb/signaturedetail.jsp?signatureId=15284076-TableE3
